Organism: Rattus norvegicus
Source: Gene Ontology annotations
Aspect: biological process
Evidence codes: IBA biological aspect of ancestor; IEA electronic annotation; ISO sequence orthology; ISS sequence or structural similarity

Genes annotated directly (6):
- Wnk3 (WNK lysine deficient protein kinase 3): acts upstream of, ISO
- Atp1a1 (ATPase Na+/K+ transporting subunit alpha 1): involved in, ISO
- Oxsr1 (oxidative stress responsive kinase 1): involved in, ISO
- Scn7a (sodium voltage-gated channel alpha subunit 7): involved in, ISS; IEA; ISO
- Trpv4 (transient receptor potential cation channel, subfamily V, member 4): acts upstream of or within, ISO | involved in, IBA; ISO
- Trpv3 (transient receptor potential cation channel, subfamily V, member 3): involved in, IBA

GO term: osmosensory signaling pathway
The series of molecular signals initiated in response to osmotic change.
Identifier: GO:0007231
Synonyms: osmolarity sensing; osmolarity sensing signaling pathway; osmolarity sensing signalling pathway; osmosensory signal transduction; osmosensory signalling pathway; signal transduction during osmotic stress
Parent terms: is a intracellular signal transduction; is a cellular response to osmotic stress
